# Oculocutaneous albinism type 1B

Organism: Homo sapiens
Source: Orphanet rare diseases and associated genes

A form of oculocutaneous albinism type 1 (OCA1) characterized by skin and hair hypopigmentation, nystagmus, reduced iris and retinal pigment and misrouting of the optic nerves.

Associated genes (1):
- TYR (tyrosinase): disease-causing germline mutation(s) (loss of function), PMID:20301345

Identifier: ORPHA:79434
Parent terms: is a Oculocutaneous albinism type 1; is a Syndromic genetic disorder with strabismus; is a Syndromic disorder with strabismus
